Organism: Rattus norvegicus
Source: Rat Genome Database disease ontology annotations
Evidence codes: ISO sequence orthology

Genes annotated directly (1):
- Pmpcb (peptidase, mitochondrial processing subunit beta): ISO from OMIM; ISO from ClinVar PMID:25741868

Disease: multiple mitochondrial dysfunctions syndrome 6
A multiple mitochondrial dysfunctions syndrome that is characterized by hypotonia, inability to walk, poor speech, intellectual disability, and motor abnormalities, such as ataxia, dystonia, and spasticity with onset in early childhood and has material basis in autosomal recessive homozygous or compound heterozygous mutation in the PMPCB gene on chromosome 7q22.
Identifier: DOID:0070332
Synonyms: MMDS6; PMPCB-related condition; PMPCB-related mitochondrial disorder
Parent terms: is a autosomal recessive disease; is a multiple mitochondrial dysfunctions syndrome
